# abnormally localised midgut

Organism: Xenopus tropicalis
Source: Xenbase phenotype annotations

An abnormally localised midgut.

Genes whose perturbation gives this phenotype (1):
- bcor (BCL6 corepressor): morpholino injection PMID:17517692

Identifier: XPO:0126837
Synonyms: abnormal position of midgut
